cyclin binding
Danio rerio, Gene Ontology annotations

Binding to cyclins, proteins whose levels in a cell varies markedly during the cell cycle, rising steadily until mitosis, then falling abruptly to zero. As cyclins reach a threshold level, they are thought to drive cells into G2 phase and thus to mitosis.

Identifier: GO:0030332
Parent terms: is a protein binding
Aspect: molecular function
Evidence codes: IBA biological aspect of ancestor

Genes annotated directly (3):
- cdk14 (cyclin dependent kinase 14): enables, IBA
- ube3d (ubiquitin protein ligase E3D): enables, IBA
- cdk15 (cyclin dependent kinase 15): enables, IBA
